microRNA set: intracellular monoatomic anion homeostasis (GO:0030002)
Species: Mus musculus
Database: miEAA, GO Annotations indirect mature

microRNAs (2):
- mmu-miR-101b-3p
- mmu-miR-5128
